PAPAVERINE HYDROCHLORIDE
Homo sapiens, DSigDB

Evidence: ChEMBL activity

Targets (3):
- CYP3A4 (cytochrome P450 family 3 subfamily A member 4): Potency 2511.9 nM; Potency 1258.9 nM
- NFE2L2 (NFE2 like bZIP transcription factor 2): Potency 14581.0 nM
- HPGD (15-hydroxyprostaglandin dehydrogenase): Potency 14125.4 nM
